Organism: Sus scrofa
Source: Gene Ontology annotations
Aspect: molecular function
Evidence codes: IBA biological aspect of ancestor; IEA electronic annotation

Genes annotated directly (2):
- JUP (junction plakoglobin): enables, IEA; IBA
- CTNNB1 (catenin beta 1): enables, IEA; IBA

Genes annotated directly: enables, IBA (23):
CDH3, CDH6, PKP2, DCHS1, PKP3, CDH19, CDH12, CDH11, PKP4, CDH2, CDH7, CDH18, CDH10, CDH22, CTNND2, CDH24, CDH5, CDH17, CDH9, PKP1, CDH20, CDH4, CDH15

Genes annotated directly: enables, IEA (18):
PROM1, PTPRM, NUMB, PTPRT, CTNNA3, TBC1D2, KDR, P2RX4, TRPC4, MMP24, PTPRJ, PTPN11, CTNNA1, CTNNA2, F1SNX3, OLFM4, NDRG1, PSEN1

Genes annotated directly: enables, IBA; IEA (5):
CTNND1, PTPRB, CDH13, ARVCF, PTPRO

Further genes annotated to more specific terms (1):
EPCAM

GO term: cadherin binding
Binding to cadherin, a type I membrane protein involved in cell adhesion.
Identifier: GO:0045296
Parent terms: is a cell adhesion molecule binding
Child terms with annotated genes: cadherin binding involved in cell-cell adhesion (1)
